Organism: Homo sapiens
Source: GenCC gene-disease validity submissions

Genes (1):
- FN1: supportive (autosomal dominant, Orphanet) PMID:18268355

Disease: fibronectin glomerulopathy
Identifier: MONDO:0007671
